Organism: Canis lupus familiaris
Source: miRDB v6.0
Method: targets predicted by MirTarget, scored from 50 to 100; a score above 80 is most likely real

Predicted targets, score 80 to 90 (34):
- NEK7 (NIMA related kinase 7)
- PTTG1IP (PTTG1 interacting protein)
- DLC1 (DLC1 Rho GTPase activating protein)
- PPP1R15B (protein phosphatase 1 regulatory subunit 15B)
- PBRM1 (polybromo 1)
- ZFAND5 (zinc finger AN1-type containing 5)
- IGFBP7 (insulin like growth factor binding protein 7)
- PLCXD3 (phosphatidylinositol specific phospholipase C X domain containing 3)
- ADCY9 (adenylate cyclase 9)
- TSPAN5 (tetraspanin 5)
- RAB6A (RAB6A, member RAS oncogene family)
- MFAP3L (microfibril associated protein 3 like)
- NAA30 (N-alpha-acetyltransferase 30, NatC catalytic subunit)
- BTBD7 (BTB domain containing 7)
- LAMC1 (laminin subunit gamma 1)
- PPP1R12A (protein phosphatase 1 regulatory subunit 12A)
- FAM222B (family with sequence similarity 222 member B)
- POGK (pogo transposable element derived with KRAB domain)
- TTR (transthyretin)
- TMEM45B (transmembrane protein 45B)
- PLEKHH2 (pleckstrin homology, MyTH4 and FERM domain containing H2)
- RBM42 (RNA binding motif protein 42)
- WASHC4 (WASH complex subunit 4)
- ZFYVE26 (zinc finger FYVE-type containing 26)
- DRAM2 (DNA damage regulated autophagy modulator 2)
- ORMDL1 (ORMDL sphingolipid biosynthesis regulator 1)
- ABHD18 (abhydrolase domain containing 18)
- SEC24D (SEC24 homolog D, COPII coat complex component)
- CCL22 (C-C motif chemokine ligand 22)
- NARS2 (asparaginyl-tRNA synthetase 2, mitochondrial)
- VKORC1L1 (vitamin K epoxide reductase complex subunit 1 like 1)
- FAM217B (family with sequence similarity 217 member B)
- RNF139 (ring finger protein 139)
- RSAD2 (radical S-adenosyl methionine domain containing 2)

Predicted targets, score 90 to 100 (11):
- ASF1A (anti-silencing function 1A histone chaperone)
- AGGF1 (angiogenic factor with G-patch and FHA domains 1)
- RABGAP1 (RAB GTPase activating protein 1)
- SMARCA5 (SWI/SNF related, matrix associated, actin dependent regulator of chromatin, subfamily a, member 5)
- ZNF461 (zinc finger protein 461)
- CADM2 (cell adhesion molecule 2)
- NNAT (neuronatin)
- MAGEH1 (MAGE family member H1)
- FILIP1 (filamin A interacting protein 1)
- PDE4D (phosphodiesterase 4D)
- LHX2 (LIM homeobox 2)

Transcript models since retired from RefSeq, score 80 or more (74):
- XM_537237
- XM_005619558
- XM_014121867
- XM_858757
- XM_014117813
- XM_005632452
- XM_005632441
- XM_014115664
- XM_005632439
- XM_005621789
- XM_005640523
- XM_014106784
- XM_844832
- XM_005621788
- XM_005615987
- XM_014117117
- XM_014117078
- XM_005640326
- XM_005634821
- XM_005642313
- XM_005633580
- XM_014117500
- XM_005640522
- XM_005623752
- XM_005631391
- XM_005621790
- XM_014113287
- XM_014106775
- XM_014122446
- XM_005632448
- XM_005632442
- XM_014112276
- XM_005632453
- XM_014106773
- XM_014114751
- XM_005618190
- XM_014106774
- XM_005632449
- XM_005627538
- XM_536531
- XM_858670
- XM_005622570
- XM_005632440
- XM_863178
- XM_005622571
- XM_005615988
- XM_014121868
- XM_014121869
- XM_850405
- XM_005639946
- XM_014114988
- XM_005632445
- XM_535898
- XM_005619419
- XM_005631392
- XM_005629604
- XM_014117077
- XM_005627671
- XM_014116447
- XM_003434882
- XM_005623750
- XM_014115662
- XM_014117499
- XM_005623751
- XM_014115659
- XM_846410
- XM_005632450
- XM_014117392
- XM_014106766
- XM_014116720
- XM_014109202
- XM_547151
- XM_014109360
- XM_014119502

microRNA: cfa-miR-8888
